# Progenitor cell, Left lobe, Hepatocellular Cancer

Organism: Homo sapiens
Source: CellMarker 2.0
Tissue: Left lobe
Condition: Hepatocellular Cancer

Marker genes (1):
- NCAM1 (neural cell adhesion molecule 1): reported as CD56; experiment (PMID 32205176)

Cell Ontology: CL:0011026
Papers: Multi-omics Analysis of Primary Cell Culture Models Reveals Genetic and Epigenetic Basis of Intratumoral Phenotypic Diversity. Genomics, proteomics & bioinformatics 2020 (PMID 32205176)
